Organism: Homo sapiens
Source: ChEA3 tissue library, all tissues
Content: genes co-expressed with the factor in samples of this tissue

Co-expressed genes (300):
KRT77, AADACL2, BPIFC, DSG1, ARAP2, ITPR1, ALDOC, KPLCE, PRKCH, CA8, HAL, PCP4, PCP2, GVINP1, PVALB, ITK, GNG13, GJA1, SERPINB13, HECA, CALB1, CAPNS2, LCE1E, CD28, ATM,
ETS1, RBL2, TRPC3, FLG, TMEM45A, WFDC5, IL7R, ARHGAP26, RP11-686D22.10, DSC1, SERPINA12, GLTP, DSC3, CYLD, NCCRP1, RP11-225N10.3, GIMAP4, ERN1, FLG2, GAN, CLEC2A, PTPRC, STK17B, AC013264.1, NLRC5,
VPS13C, GRID2, THEMIS, ANKRD44, FCRL6, STK4, PIK3IP1, KCTD8, SLFN5, ZAP70, KCNAB1, AKAP13, SYNE1, BCL11B, CD6, PARP8, CERS3, SPOCK2, TRAF3IP3, MAP3K1, TTC39B, CD247, TC2N, PERP, IPCEF1,
IKZF1, KAT2B, KRT1, CAMK4, TRIM22, DGKA, CD3E, PCMTD1, NLRC3, DOCK10, LCE5A, RPL29P11, LCE6A, BTN3A1, TGS1, HLA-E, BTN3A3, FAM25G, RNF213, TNFRSF25, CDC42SE2, KDM7A, ENDOU, GABRA1, KCNIP4,
ARHGEF3, GPR174, PTPRR, PLPPR4, PEX14, DGKH, XRN1, BLTP1, ATXN7, P2RY8, UTRN, ITM2B, LNPEP, CYTH1, CNTN3, CCDC88C, MYCBP2, SLC1A6, SMG1, CPEB2, SLFN12L, TGFBR3, FYB1, LCE1C, TRAT1,
RASGRP1, AQP3, BTG1, MBNL2, CNOT6L, CD5, FAM25BP, ASPRV1, KRT2, ABLIM1, P2RY10, KDM4C, HIVEP2, CFLAR, N4BP2L2, TXNIP, RP11-613F7.1, AKNA, RESF1, PDCD4, LORICRIN, SYNE2, CD40LG, IL37, PAG1,
HERC1, SMG1P1, LCE2B, SP100, RASSF5, KRTDAP, AAK1, RIPOR2, RASA2, UBASH3A, NDUFA3, BTBD8, E2F3P1, TMC8, MBNL1, LINGO4, JUNB, CREBRF, AP000769.1, WASHC2A, APOL6, SORL1, ELMOD1, DOCK8, SPINK6,
GIMAP5, BMAL1, SNRK, SMCHD1, KAT6A, MAF, GIMAP1, RNF149, PTPN4, TNFAIP3, INPP4A, MACF1, TP63, MGAT4A, TCF7, CASP8, ITGAL, GABRG2, SH3RF2, TCP11L2, VPS13D, HOPX, PCNX1, SDR16C5, WIPF1,
DENND4A, RUNX3, SACK1C, GRM1, TAGAP, GPRIN3, CLK1, CTB-133G6.1, UVSSA, GPR65, FRY, LCE1B, USP15, HELB, RNF19A, RNF125, CDC42SE1, FOXN3, CYTIP, SKAP1, MPZL3, IL18RAP, TBC1D10C, CELF2, KLRB1,
NLRP1, RP11-705C15.2, ATP11B, SSH2, IFFO2, TNFSF8, KPRP, PRKCG, IL12RB1, CXCR4, KLF2, IKZF3, NFATC2, RICTOR, CCR8, CLIP1, MAP3K5, CLEC2D, TMEM154, POF1B, PIK3R1, FYN, ZNF800, KLRD1, LRRC8C,
FGL2, SUN2, HIPK1, XG, CALML5, BICRAL, LCE2D, PYHIN1, SMARCA2, PCED1B, SFT2D2, RASAL3, B2M, AGTR2, AHNAK, SYNRG, TRBV7-3, IL31, JAK3, IL2RG, CD3G, ZNF750, SLC35D2, CSTA, LY6G6C,
S1PR1, ARHGEF1, PDE3B, PTGER4, IL16, NRK, GIMAP6, DNAJB14, IL10RA, AC017035.2, KLF3, EIF4E3, LYST, CX3CR1, ARHGAP30, CLCN3, VPS13B, PRDM1, HAPSTR1, PER1, LCE2C, FRK, TBX21, IL17F, LAIR2

Transcription factor: RORA (RAR related orphan receptor A)
